cardiac conduction defect
Homo sapiens, GenCC gene-disease validity submissions

Identifier: MONDO:0100042

Genes (1):
- POPDC2 (popeye domain cAMP effector 2): strong (autosomal recessive, PanelApp Australia)
